GO term: glutaminyl-tRNAGln biosynthesis via transamidation
Species: Mus musculus
Database: Gene Ontology annotations
Description: A tRNA aminoacylation process in which glutaminyl-tRNAGln is formed by a tRNA-dependent two-step pathway. In the first step a non-discriminating glutamyl-tRNAGlx synthetase generates the misacylated L-glutamyl-tRNAGln species, and in the second step it is amidated to the correctly charged L-glutaminyl-tRNAGln by a glutamyl-tRNAGln amidotransferase.
Identifier: GO:0070681
Parent terms: is a tRNA aminoacylation
Aspect: biological process
Evidence codes: IBA biological aspect of ancestor; IEA electronic annotation; ISO sequence orthology

Genes annotated directly (3):
- Gatb (glutamyl-tRNA amidotransferase subunit B): involved in, IBA; IEA; ISO
- Gatc (glutamyl-tRNA amidotransferase subunit C): involved in, IBA; IEA; ISO
- Qrsl1 (glutaminyl-tRNA synthase (glutamine-hydrolyzing)-like 1): involved in, IBA; IEA; ISO
